# DPF3 (double PHD fingers 3)

Organism: Homo sapiens
Source: ChEA3 tissue library, adipose
Content: genes co-expressed with the factor in samples of this tissue

Co-expressed genes (300):
MIR1915HG, CFAP157, ZNF280B, GBP1P1, CYCSP35, CELF5, SLC60A2P1, ELAVL3, PPM1N, BCDIN3D, KCNJ3, FGF18, RPGRIP1, SHISA2, PPIL6, FGF8, RNASEH2B, STRIP2, AC091493.1, LANCL3, EMX2, MIA2, RP11-43P5.1, CTD-2062F14.2, SDC3,
CACNA1A, MMACHC, DCLRE1C, SPATA4, CDKL1, PCDHB1, SLC30A7, GPR85, SLC25A48, DPP6, PGBD4, ZNF66, LRRC37A, SLC26A4, GPATCH2, RP4-569D19.5, EFR3B, B3GAT2, UBTFL9, MS4A10, GPR35, FAM234B, COA6, ZNF578, BTBD9,
STK31, CD47, MIMS1, MARVELD2, RSRC1, GJD2, RAD51C, CDC42SE1, SLX4IP, ZNF414, ZNF284, RP11-628J14.1, RPS3AP46, SERAC1, TIMM50, CCR4, WNT3, SYCP3, TRIM72, PAK3, PCNX2, HMGN1P14, TTC39C, ZNF688, CD3G,
HNF1B, ERCC4, RP11-473P24.2, SHOX, PRRT2, SHROOM1, ALG14, TRIM59, VRK3, CNKSR2, RPS2P45, KIAA1210, RP11-38O23.4, TIAL1, RP11-93O17.2, ZNF527, METTL2A, MYO15A, SPATA17, KCNMB4, SCUBE1, NTNG1, CELF4, MYO3B, KXD1,
PIGX, RP11-334E6.2, C16orf54, LLNLF-187D8.1, MARVELD3, SAMD12, TBC1D7, GRM3, RIPPLY3, MEMO1, ZNF70, PITX1, PCDHB9, MYOG, RP11-354K4.1, AFMID, KBTBD7, INTS6, SYT12, SLITRK5, PARD6B, CPNE5, PPIAL4G, RP11-350G24.2, ZSWIM1,
TOX4, SULT1A1, RAD52, GDPGP1, GRIN2A, PTGIR, RP11-480O10.2, MTHFD2P1, NMD3, WDR36, MAFF, ZNF333, SLC15A1, DCUN1D3, ZNF652, SUZ12P1, GINS4, SENP2, MPZL3, ZNF836, ZNF268, PCSK6, MRPS23, U2AF1L4, CTD-2369P2.10,
CDH7, METTL9, FAM76A, CCNI2, CPEB1, ZNF546, HSPA1B, RP11-217O12.1, ASB15, SLC41A2, PDGFA, RBM41, ZNF100, BMPR1B, KCNMB1, LRRC4C, DNMT3A, CNR2, FBXO21, HAUS5, SYT14, B4GALT1, CDIN1, ARHGAP44, GABBR2,
RP11-113I24.1, ZBTB20, OSBPL6, ZNG1E, SRSF6, ADH6, RP5-994D16.11, CTSLP2, STAG2, PRCP, PCDH17, DR1, SKIDA1, AC073055.2, MIXL1, RND2, MIR9-1HG, CEP41, ADNP, ADRB1, CHST5, FAM110B, KAT8, ANKS1B, TNFRSF13C,
ANK3, VDAC1P8, ETFBKMT, ARL4A, ARID3A, BROX, CNNM2, MS4A2, SRCIN1, AC000367.1, HACE1, NUDT6, RUNX3, ZNF570, ZNF286B, SEZ6L2, ZDHHC2, FGD1, SFI1, RAB12, RIC3, HEPACAM, AMER3, CEBPZOS, KLLN,
RBM23, KIF3B, FANCD2, TBR1, Z69890.1, UNC93B3, GPR157, MOGAT3, FAM110D, CTB-60B18.10, EGLN3, EPHX4, LRRC69, TNRC18P3, GCM1, RP11-525E9.1, ABC13-47656900H15.1, RP11-603J24.7, THRAP3P1, HMGN1P30, PTGES3P3, DNAJC19P1, UBE2V1P9, OR4F6, CH507-42P11.1,
PHF5AP1, RP11-159K7.1, OR7E148P, RPL7P10, MTRF1LP2, YBX2P1, PRAMEF17, OR7E55P, RP3-347M6.2, TBC1D3JP, OR7E21P, AP000357.4, CBX1P2, RP11-375N9.2, RP11-451G4.2, SEC63P2, RP3-455H14.1, STK33P1, RP11-109N23.5, MIP, NEUROD1, SCYL3, MKI67P1, HTATSF1P1, KRTAP5-4,
SLC35G3, RP11-349G13.3, RP4-673D20.6, CCNL2P1, KAT7, TUBBP2, RP11-179A10.2, RP5-928E24.4, TAGLN2P1, PRKN, RP11-356C4.6, RPS4XP13, BRD7P1, RPL6P2, RPS13P2, EEF1A1P31, AC009948.7, BPNT1, NKX3-1, RP11-548H18.2, EEF1A1P33, IL1RAPL1, MDGA2, RP11-694O4.1, MEIOSIN
